# LINC02399

Organism: Homo sapiens
Source: Enrichr library lncHUB lncRNA Co-Expression
Set type: genes whose expression correlates most with the named gene across public RNA-seq samples
Resource: https://amp.pharm.mssm.edu/lnchub/

Genes (100):
- ACER2 (alkaline ceramidase 2)
- ACOT6 (acyl-CoA thioesterase 6)
- ACOX1 (acyl-CoA oxidase 1)
- ACOXL (acyl-CoA oxidase like)
- ACSM6 (acyl-CoA synthetase medium chain family member 6)
- ANKRD61 (ankyrin repeat domain 61)
- ARL13A (ARF like GTPase 13A)
- ASIC5 (acid sensing ion channel subunit family member 5)
- ATF7IP2 (activating transcription factor 7 interacting protein 2)
- BRAF (B-Raf proto-oncogene, serine/threonine kinase)
- BRWD1 (bromodomain and WD repeat domain containing 1)
- C5orf63 (chromosome 5 open reading frame 63)
- CACUL1 (CDK2 associated cullin domain 1)
- CCDC62 (coiled-coil domain containing 62)
- CCSER1 (coiled-coil serine rich protein 1)
- CD200R1L (CD200 receptor 1 like)
- CYLC2 (cylicin 2)
- DAPK1 (death associated protein kinase 1)
- DLEU7 (deleted in lymphocytic leukemia 7)
- DSPP (dentin sialophosphoprotein)
- FAM47A (family with sequence similarity 47 member A)
- FBXW12 (F-box and WD repeat domain containing 12)
- FREM2 (FRAS1 related extracellular matrix 2)
- FSCB (fibrous sheath CABYR binding protein)
- FSIP2 (fibrous sheath interacting protein 2)
- GABRE (gamma-aminobutyric acid type A receptor subunit epsilon)
- GCNT4 (glucosaminyl (N-acetyl) transferase 4)
- GJA9 (gap junction protein alpha 9)
- GOLGA6C (golgin A6 family member C)
- GOLGA8F (golgin A8 family member F)
- GPC3 (glypican 3)
- GPR18 (G protein-coupled receptor 18)
- GPR52 (G protein-coupled receptor 52)
- HEATR4 (HEAT repeat containing 4)
- IKZF2 (IKAROS family zinc finger 2)
- IQCM (IQ motif containing M)
- LIMD1 (LIM domain containing 1)
- MBNL3 (muscleblind like splicing regulator 3)
- MEMO1 (mediator of cell motility 1)
- MRGPRX1 (MAS related GPR family member X1)
- NOPCHAP1 (NOP protein chaperone 1)
- OCLM
- OR13H1 (olfactory receptor family 13 subfamily H member 1)
- OR1J1 (olfactory receptor family 1 subfamily J member 1)
- OR1N2 (olfactory receptor family 1 subfamily N member 2)
- OR4K2 (olfactory receptor family 4 subfamily K member 2)
- OR5T1 (olfactory receptor family 5 subfamily T member 1)
- OR5T2 (olfactory receptor family 5 subfamily T member 2)
- OR5T3 (olfactory receptor family 5 subfamily T member 3)
- OR5W2 (olfactory receptor family 5 subfamily W member 2)
- OR8K5 (olfactory receptor family 8 subfamily K member 5)
- OR9Q1 (olfactory receptor family 9 subfamily Q member 1)
- PAN2 (poly(A) specific ribonuclease subunit PAN2)
- PHF6 (PHD finger protein 6)
- PKD1L1 (polycystin 1 like 1, transient receptor potential channel interacting)
- PM20D1 (peptidase M20 domain containing 1)
- POU5F2 (POU domain class 5, transcription factor 2)
- PPARG (peroxisome proliferator activated receptor gamma)
- PROP1 (PROP paired-like homeobox 1)
- PTBP3 (polypyrimidine tract binding protein 3)
- PXT1 (peroxisomal testis enriched protein 1)
- RABGAP1L (RAB GTPase activating protein 1 like)
- RBM15 (RNA binding motif protein 15)
- REL (REL proto-oncogene, NF-kB subunit)
- RNF128 (ring finger protein 128)
- SCO1 (synthesis of cytochrome C oxidase 1)
- SGPL1 (sphingosine-1-phosphate lyase 1)
- SLC15A5 (solute carrier family 15 member 5)
- SLC35G3 (solute carrier family 35 member G3)
- SLC35G4 (solute carrier family 35 member G4)
- SLC35G5 (solute carrier family 35 member G5)
- SLC60A2 (solute carrier family 60 member 2)
- SMAD5 (SMAD family member 5)
- SPAM1 (sperm adhesion molecule 1)
- SPDYE16 (speedy/RINGO cell cycle regulator family member E16)
- SPDYE5 (speedy/RINGO cell cycle regulator family member E5)
- SYTL5 (synaptotagmin like 5)
- TAAR5 (trace amine associated receptor 5)
- TAMM41 (TAM41 mitochondrial translocator assembly and maintenance homolog)
- TANC2 (tetratricopeptide repeat, ankyrin repeat and coiled-coil containing 2)
- TAS2R13 (taste 2 receptor member 13)
- TAS2R19 (taste 2 receptor member 19)
- TAS2R30 (taste 2 receptor member 30)
- TAS2R46 (taste 2 receptor member 46)
- TAS2R50 (taste 2 receptor member 50)
- TEX47 (testis expressed 47)
- TMEM218 (transmembrane protein 218)
- TMEM225 (transmembrane protein 225)
- TSEN2 (tRNA splicing endonuclease subunit 2)
- WDR33 (WD repeat domain 33)
- ZNF117 (zinc finger protein 117)
- ZNF431 (zinc finger protein 431)
- ZNF66 (zinc finger protein 66)
- ZNF726 (zinc finger protein 726)
- ZNF737 (zinc finger protein 737)
- ZNF808 (zinc finger protein 808)
- ZNF816-ZNF321P (ZNF816-ZNF321P readthrough)
- ZNF846 (zinc finger protein 846)
- ZNF91 (zinc finger protein 91)
- ZNF98 (zinc finger protein 98)
